regulation of vesicle fusion
Homo sapiens, Harmonizome dataset GO Biological Process Annotations 2025

Any process that modulates the frequency, rate or extent of vesicle fusion. (Gene Ontology, GO_0031338)

Link: http://amigo.geneontology.org/amigo/term/GO:0031338
Set type: biological process
Association: gene-biological process associations from curated gene annotations
Measurement: association by literature curation

Genes (14):
ANXA1, ANXA2, C2CD5, CPLANE2, CPLX1, CPLX2, CPLX3, CPLX4, DOC2B, RAB3A, SPHK1, STXBP1, SYT3, SYT9
